HCC827 Secretory S4 30609389
Homo sapiens, Enrichr library SubCell BarCode

Set type: proteins located in a subcellular compartment
Resource: http://www.subcellbarcode.org/

Genes (189):
DISP2, FARP1, RAP2C, MOSPD1, ABCC1, ATP1A2, NECTIN4, GPA33, GNB2, CAV1, SLC6A6, IGSF3, PTPRE, TMEM234, NECTIN3, GUCD1, CYP4V2, STEAP2, CHIC2, PAK6, FAS, LRRC8C, ITGA2, ATP8B1, HRH1,
XPR1, ATP1A1, CDH1, CADM1, SPINT1, NFATC1, CDH3, TMEM94, PLXNB2, SLC12A7, GPR39, LRRC8A, SLC19A1, ORAI1, VRK2, CMTM4, GNA12, SLC75A1, RHBDF1, EPCAM, CASK, SLC4A7, C1orf159, OCLN, SLC43A3,
EREG, SLC1A5, OXTR, SLC7A11, CD46, LBR, TRPM4, BLTP1, APOA4, ZNF568, CTNNA1, KIRREL1, PUSL1, STX4, ATP2B1, CD44, MCAM, ADGRL1, NECTIN2, CTNNB1, KCNN4, ACVR1, SLC16A1, RHBDF2, DCAKD,
MARVELD2, PCOLCE2, AKAP5, BTN3A2, SLC4A4, EPHB3, ICAM5, FRMD3, ABCC4, ALCAM, SLC26A2, TACSTD2, RHOF, SEMA4B, SLC16A3, LRRC8D, CAPN5, MERTK, ZDHHC5, DAAM1, SLC43A2, SMAGP, PLEKHN1, STXBP3, SLC39A6,
PIEZO1, KITLG, DSG2, ITGA5, KIDINS220, NDC1, SEMA4D, PALM, TNFRSF10B, GOLGA7B, SLC29A1, SLC16A7, TMEM51, FMNL2, SLC3A2, SLC26A6, TMEM54, SDC1, KDF1, ALG14, CTNNA2, CNNM3, NPTN, MYORG, TRPV3,
GNA13, BSG, ATP1B3, MARVELD3, PIGC, JUP, DAGLA, FLRT3, ITGA1, PTPRA, S100A14, ATP1B1, SLC22A4, IFNAR2, ARVCF, CNNM4, SLC6A8, ADCY9, EPB41L4B, F11R, LRRC8B, PANX1, EPHB4, CLMN, SLC7A5,
RALA, ZDHHC14, FLVCR1, CD276, GNAZ, ATP8B2, EFNB3, ENPP1, CMTM6, SLCO3A1, TLR6, FZD6, CXADR, CGAS, ADAM10, CD274, PTK7, SLC12A2, EPHA2, ITGB1, TWNK, STEAP1, SLC6A9, ITGB4, SH3BP4,
SLC39A10, INPP5A, INSR, KLRG2, ABCC5, TRPM7, KRT13, ATP1A3, EPHA1, ADAM17, MRPL20, GNA15, ADGRA3, LRRC8E
